GO term: pyruvate-flavodoxin oxidoreductase activity
Species: Escherichia coli K-12
Database: Gene Ontology annotations
Description: Catalysis of the reaction: pyruvate + CoA + oxidized flavodoxin = acetyl-CoA + CO2 + reduced flavodoxin.
Identifier: GO:0043873
Synonyms: pyruvate:flavodoxin oxidoreductase activity
Parent terms: is a oxidoreductase activity, acting on the aldehyde or oxo group of donors, iron-sulfur protein as acceptor
Aspect: molecular function
Evidence codes: IBA biological aspect of ancestor; IDA direct assay; IEA electronic annotation

Genes annotated directly (1):
- ydbK (putative pyruvate-flavodoxin oxidoreductase): enables, IDA PMID:24025246; IBA; IEA
